congenital glutamine deficiency
Xenopus laevis, Alliance of Genome Resources disease annotations

An amino acid metabolic disorder characterized by onset at birth of encephalopathy, lack of normal development, seizures, and hypotonia associated with variable brain abnormalities that has material basis in homozygous mutation in the GLUL gene on chromosome 1q25.3.

Identifier: DOID:0070544
Synonyms: CONGENITAL BRAIN DYSGENESIS DUE TO GLUTAMINE SYNTHETASE DEFICIENCY; GLND; Glutamine synthase deficiency, congenital systemic; Glutamine synthetase deficiency, congenital systemic
Parent terms: is a autosomal recessive disease; is a amino acid metabolic disorder
Evidence codes: IEA electronic annotation

Associated genes (2):
- glul.L (glutamate-ammonia ligase L homeolog): implicated via orthology, IEA based on GLUL (Hsa)
- glul.S (glutamate-ammonia ligase S homeolog): implicated via orthology, IEA based on GLUL (Hsa)
